Organism: Mus musculus
Source: MSigDB 2026.2.Mm, Mammalian Phenotype Ontology

Members (22):
Agpat2, Ambn, Amelx, Amtn, Bcl11b, Enam, Fam20a, Irx1, Lama3, Mast4, Mmp20, Msx2, Nectin1, Nfe2l2, Odaph, Pax9, Postn, Sp3, Sp6, Tgfb1, Tnn, Wdr72

Gene list: MP_ABNORMAL_AMELOBLAST_MORPHOLOGY
any structural anomaly of the tall, columnar, polarized epithelial cell in the innermost layer of the enamel organ (inner enamel epithelium) of a developing tooth, involved with the formation of enamel matrix
Exact source: MP:0002650
